GO term: Ino80 complex
Species: Candidozyma auris
Database: Gene Ontology annotations
Description: A multisubunit protein complex that contains the Ino80p ATPase; exhibits chromatin remodeling activity.
Identifier: GO:0031011
Synonyms: INO80 chromatin remodeling complex
Parent terms: is a INO80-type complex; part of nuclear chromosome
Aspect: cellular component
Evidence codes: IEA electronic annotation

Genes annotated directly (2):
- B9J08_003255: part of, IEA
- B9J08_003996: part of, IEA
